NR3C2 (nuclear receptor subfamily 3 group C member 2)
Homo sapiens, RegNetwork

Targets (33):
CCR5, ATP1A1, EGFR, LCN2, ATP1A2, AR, CABIN1, SCNN1B, FXYD2, SCNN1A, FXYD4, FKBP4, PTGES3, PIAS3, ATP1B3, PROX1, SCNN1G, CD40, ACTA1, ACTG1, HSPA4, ATP1A4, ATP1B1, KRAS, CCR6,
PIAS1, ATP1B4, SGK1, HSP90AA1, TRIM24, NR3C1, ATP1B2, ATP1A3
